Gene set: kidney disease
Species: Homo sapiens
Database: Harmonizome dataset GAD Gene-Disease Associations
Description: A disease affecting the kidneys (Experimental Factor Ontology, EFO_0003086)
Set type: disease
Association: gene-disease associations curated from genetic association studies
Measurement: genetic association by data aggregation from genome-wide association and other genetic association studies

Genes (11):
ACE, AGT, AGTR1, AGTR2, APOL1, HNF1A, NOS3, NPHP4, SERPINE1, SLC22A12, VEGFA
